lymphopenia
Xenopus tropicalis, Alliance of Genome Resources disease annotations

A leukopenia that is the condition of having an abnormally low level of lymphocytes in the blood.

Identifier: DOID:614
Synonyms: DECREASED TOTAL LYMPHOCYTE COUNT; lymphocytopenia; lymphocytopenias; lymphopenias
Parent terms: is a primary immunodeficiency disease; is a leukopenia
Child terms with annotated genes: X-linked immunodeficiency with magnesium defect, Epstein-Barr virus infection, and neoplasia (1); Wiskott-Aldrich syndrome (4)
Evidence codes: IEA electronic annotation

Associated genes (19):
- apcs.2 (amyloid P component, serum, gene 2): implicated via orthology, IEA based on CRP (Hsa)
- apcs.3 (amyloid P component, serum gene 1): implicated via orthology, IEA based on CRP (Hsa)
- ccl27 (C-C motif chemokine ligand 27): marker via orthology, IEA based on Ccl28 (Rno)
- ccl28 (C-C motif chemokine ligand 28): marker via orthology, IEA based on Ccl28 (Rno)
- crp.1 (C-reactive protein, pentraxin-related, gene 1): implicated via orthology, IEA based on CRP (Hsa)
- crp.2 (C-reactive protein, pentraxin-related, gene 2): implicated via orthology, IEA based on CRP (Hsa)
- csf1r (colony stimulating factor 1 receptor): implicated via orthology, IEA based on Csf1r (Rno)
- ednrb (endothelin receptor type B): implicated via orthology, IEA based on Ednrb (Rno)
- fcgr1 (Fc receptor, IgG, high affinity I): implicated via orthology, IEA based on FCGR2A (Hsa)
- fcrla (high affinity immunoglobulin gamma Fc receptor I): implicated via orthology, IEA based on FCGR2A (Hsa)
- fcrlb (Fc receptor like B): implicated via orthology, IEA based on FCGR2A (Hsa)
- LOC100494132 (Fc receptor-like protein 6): implicated via orthology, IEA based on FCGR2A (Hsa)
- LOC100494460 (Fc receptor-like protein 2): implicated via orthology, IEA based on FCGR2A (Hsa)
- LOC116406858 (high affinity immunoglobulin gamma Fc receptor I-like): implicated via orthology, IEA based on FCGR2A (Hsa), FCGR3A (Hsa)
- LOC116406860 (Fc receptor-like protein 3): implicated via orthology, IEA based on FCGR2A (Hsa), FCGR3A (Hsa)
- themis (thymocyte selection associated): implicated via orthology, IEA based on Themis (Rno)
- tnf (tumor necrosis factor): marker via orthology, IEA based on TNF (Hsa)
- vav1 (vav guanine nucleotide exchange factor 1): marker via orthology, IEA based on Vav1 (Rno)
- XB5960289 (provisional ortholog of Fc receptor like 4): implicated via orthology, IEA based on FCGR2A (Hsa)

Further genes annotated to more specific terms (5):
foxp3, magt1, was, washc4, wipf1
